mRNA CDS binding
Mus musculus, Gene Ontology annotations

Binding to an mRNA molecule coding sequence (CDS).

Identifier: GO:1990715
Synonyms: mRNA coding region binding; mRNA coding sequence binding
Parent terms: is a mRNA binding
Aspect: molecular function
Evidence codes: IBA biological aspect of ancestor; IDA direct assay; IEA electronic annotation; ISO sequence orthology; ISS sequence or structural similarity

Genes annotated directly (8):
- Rbpms (RNA binding protein gene with multiple splicing): enables, ISS; IEA; ISO
- Hnrnpa2b1 (heterogeneous nuclear ribonucleoprotein A2/B1): enables, ISO
- Prrc2a (proline-rich coiled-coil 2A): enables, IDA PMID:30514900
- Hnrnpk (heterogeneous nuclear ribonucleoprotein K): enables, ISO
- Unk (unkempt family zinc finger): enables, IDA (occurs in brain) PMID:25737280; IBA; IEA
- Hnrnpl (heterogeneous nuclear ribonucleoprotein L): enables, ISO
- Rbm24 (RNA binding motif protein 24): enables, ISS; IEA; ISO
- Prrc2b (proline-rich coiled-coil 2B): enables, IDA PMID:37395402; IDA PMID:38507412
